# Experimental Hepatoma

Organism: Homo sapiens
Source: DisGeNET, all sources
Class: Neoplastic Process; Experimental Model of Disease

Score 0.3 or more (110):
TP53, AFP, ALAS2, APOA4, APOC2, FAS, ATP7A, ATP7B, BAK1, CCND1, BCL2, BCL2L1, CD63, CDH1, SLC31A1, CP, CTNNB1, CYP1A2, CYP2E1, ENO2, F12, FOXM1, GJB1, GLUL, GRP,
GSTP1, HGF, HRAS, IL6, JAK2, KDR, KRAS, MET, MFGE8, CXCL9, MMP2, MYC, PRDX1, PML, PPAT, MAPK1, MAPK3, RB1, CCL20, SOX4, SPP1, SQLE, STAT3, TEK, TGFA,
TGFB1, TK1, TNF, IKBKG, SOCS1, TNFRSF10B, TSC22D1, RGN, NR1I3, RRAS2, CCNDBP1, BBC3, MPEG1, H19, MIRLET7B, MIRLET7D, MIRLET7E, MIRLET7I, MIR10A, MIR125A, MIR145, MIR18A, MIR181C, MIR183, MIR186,
MIR195, MIR200B, MIR206, MIR212, MIR221, MIR26B, MIR301A, MIR30A, MIR30B, MIR30D, MIR30E, MIR34A, MIR98, MIR99B, MIR324, MIR331, MIR335, MIR338, MIR339, MIR340, MIR196B, MIR383, MIR429, MIR409, MIR181D,
MIR505, MIR483, MIR539, MIR598, MIR92B, MIR652, MIR671, MIR300, MIR708, MIR760

Score 0.1 to 0.3 (7):
- CA3 (carbonic anhydrase 3)
- CYP2A7 (cytochrome P450 family 2 subfamily A member 7)
- CYP2C8 (cytochrome P450 family 2 subfamily C member 8)
- CYP2F1 (cytochrome P450 family 2 subfamily F member 1)
- CYP3A5 (cytochrome P450 family 3 subfamily A member 5)
- MIR26A1 (microRNA 26a-1)
- MIR371A (microRNA 371a)

UMLS: C0086404
